Organism: Homo sapiens
Source: Harmonizome dataset PFOCR Pathway Figure Associations 2024
Set type: pathway
Association: protein-pathway associations extracted from figures in published literature
Measurement: association by literature curation

Genes (24):
- BDNF (brain derived neurotrophic factor)
- CD14 (CD14 molecule)
- CDC25B (cell division cycle 25B)
- CRK (CRK proto-oncogene, adaptor protein)
- DAXX (death domain associated protein)
- ECSIT (ECSIT signaling integrator)
- EGF (epidermal growth factor)
- FASLG (Fas ligand)
- FLNA (filamin A)
- GRB2 (growth factor receptor bound protein 2)
- JUND (JunD proto-oncogene, AP-1 transcription factor subunit)
- MAX (MYC associated transcriptional regulator X)
- MOS (MOS proto-oncogene, serine/threonine kinase)
- MPI (mannose phosphate isomerase)
- NGF (nerve growth factor)
- NLK (nemo like kinase)
- NTF3 (neurotrophin 3)
- PRKACB (protein kinase cAMP-activated catalytic subunit beta)
- PRKCA (protein kinase C alpha)
- SRF (serum response factor)
- TAB2 (TGF-beta activated kinase 1 (MAP3K7) binding protein 2)
- TAOK2 (TAO kinase 2)
- TNF (tumor necrosis factor)
- TRAF2 (TNF receptor associated factor 2)

Gene list: PMC2924916__F2
P-values for testing association of the genes within the MAPK signaling pathway with RA in WTCCC studies (Pathway Figure Optical Character Recognition, )
Study: PMC2924916
Link: https://pfocr.wikipathways.org/figures/PMC2924916__F2.html
